3'-phosphoadenosine 5'-phosphosulfate biosynthetic process
Gallus gallus, Gene Ontology annotations

The chemical reactions and pathways resulting in the formation of 3'-phosphoadenosine 5'-phosphosulfate, a naturally occurring mixed anhydride. It is an intermediate in the formation of a variety of sulfo compounds in biological systems.

Identifier: GO:0050428
Synonyms: 3'-phosphoadenosine 5'-phosphosulfate anabolism; 3'-phosphoadenosine 5'-phosphosulfate biosynthesis; 3'-phosphoadenosine 5'-phosphosulfate formation; 3'-phosphoadenosine 5'-phosphosulfate synthesis; 3'-phosphoadenosine 5'-phosphosulphate biosynthesis; 3'-phosphoadenosine 5'-phosphosulphate biosynthetic process
Parent terms: is a purine ribonucleotide biosynthetic process; is a purine ribonucleoside bisphosphate biosynthetic process; is a sulfur compound biosynthetic process; is a 3'-phosphoadenosine 5'-phosphosulfate metabolic process
Aspect: biological process
Evidence codes: IBA biological aspect of ancestor; IEA electronic annotation

Genes annotated directly (2):
- PAPSS1 (3'-phosphoadenosine 5'-phosphosulfate synthase 1): involved in, IBA; IEA
- PAPSS2 (3'-phosphoadenosine 5'-phosphosulfate synthase 2): involved in, IEA
